Transcription factor: PIN1 (peptidylprolyl cis/trans isomerase, NIMA-interacting 1)
Species: Homo sapiens
Database: DoRothEA, low-confidence levels D and E
Confidence scale: A (highest, curated) to E (lowest, predicted from motifs or co-expression)

Confidence D, positive mode of regulation (12):
BAX, BUB1, CCNE2, CDKN1A, CENPA, CPSF6, DEPDC1, EPB41L4B, MIS18A, NCAPH, PIMREG, TBC1D31
